BIOCARTA_IFNA_PATHWAY
Rattus norvegicus, MSigDB C2, Enrichment Map gene sets

Note: members projected from human orthologs

Genes (7):
- Ifnb1 (interferon beta 1)
- Ifna1l1 (interferon, alpha 1 like 1)
- Irf9 (interferon regulatory factor 9)
- Stat2 (signal transducer and activator of transcription 2)
- Jak1 (Janus kinase 1)
- Stat1 (signal transducer and activator of transcription 1)
- Ifnar1 (interferon alpha and beta receptor subunit 1)
